# Cajal-Retzius cells

Organism: Homo sapiens
Source: PanglaoDB
Organ: Brain
Germ layer: Ectoderm

Canonical markers (6):
- CALB2 (calbindin 2)
- RELN (reelin)
- HAR1A (highly accelerated region 1A)
- EBF3 (EBF transcription factor 3)
- EOMES (eomesodermin)
- CNR1 (cannabinoid receptor 1)

Other markers (72):
- AATF (apoptosis antagonizing transcription factor)
- ABCC5 (ATP binding cassette subfamily C member 5)
- ACHE (acetylcholinesterase (Yt blood group))
- ATP13A2 (ATPase cation transporting 13A2)
- B3GALT1 (beta-1,3-galactosyltransferase 1)
- BARHL2 (BarH like homeobox 2)
- CACNA2D2 (calcium voltage-gated channel auxiliary subunit alpha2delta 2)
- CCM2 (CCM2 scaffold protein)
- CDH4 (cadherin 4)
- CIB2 (calcium and integrin binding family member 2)
- CLSTN2 (calsyntenin 2)
- CNRIP1 (cannabinoid receptor interacting protein 1)
- CNTNAP2 (contactin associated protein 2)
- DACH1 (dachshund family transcription factor 1)
- DACT1 (dishevelled binding antagonist of beta catenin 1)
- DIABLO (diablo IAP-binding mitochondrial protein)
- DIPK1B (divergent protein kinase domain 1B)
- DNM3 (dynamin 3)
- DYNC1I1 (dynein cytoplasmic 1 intermediate chain 1)
- EDIL3 (EGF like and discoidin domains 3)
- EMX2 (empty spiracles homeobox 2)
- ERC2 (ELKS/RAB6-interacting/CAST family member 2)
- FAT3 (FAT atypical cadherin 3)
- FLRT3 (fibronectin leucine rich transmembrane protein 3)
- FSD1 (fibronectin type III and SPRY domain containing 1)
- FUT9 (fucosyltransferase 9)
- GDF5 (growth differentiation factor 5)
- GNL3L (G protein nucleolar 3 like)
- HOMER2 (homer scaffold protein 2)
- INSYN2A (inhibitory synaptic factor 2A)
- ISOC1 (isochorismatase domain containing 1)
- KCNH7 (potassium voltage-gated channel subfamily H member 7)
- LHX1 (LIM homeobox 1)
- LHX5 (LIM homeobox 5)
- LINGO1 (leucine rich repeat and Ig domain containing 1)
- LINGO2 (leucine rich repeat and Ig domain containing 2)
- LNPK (lunapark, ER junction formation factor)
- LZTFL1 (leucine zipper transcription factor like 1)
- MAP9 (microtubule associated protein 9)
- MAPK8 (mitogen-activated protein kinase 8)
- NANOS1 (nanos C2HC-type zinc finger 1)
- NBEA (neurobeachin)
- NDNF (neuron derived neurotrophic factor)
- NHLH2 (nescient helix-loop-helix 2)
- NRG1 (neuregulin 1)
- NSMCE3 (NSE3 component of SMC5/6 complex)
- NUDT2 (nudix hydrolase 2)
- PABPN1 (poly(A) binding protein nuclear 1)
- PNOC (prepronociceptin)
- RAB11FIP2 (RAB11 family interacting protein 2)
- RALGPS2 (Ral GEF with PH domain and SH3 binding motif 2)
- RGMB (repulsive guidance molecule BMP co-receptor b)
- RNF138 (ring finger protein 138)
- SLC17A6 (solute carrier family 17 member 6)
- SLC25A36 (solute carrier family 25 member 36)
- SLC25A46 (solute carrier family 25 member 46)
- SLITRK5 (SLIT and NTRK like family member 5)
- SMAD1 (SMAD family member 1)
- SMOC2 (SPARC related modular calcium binding 2)
- SRGAP3 (SLIT-ROBO Rho GTPase activating protein 3)
- ST3GAL5 (ST3 beta-galactoside alpha-2,3-sialyltransferase 5)
- TBCK (TBC1 domain containing kinase)
- TBR1 (T-box brain transcription factor 1)
- TCEAL1 (transcription elongation factor A like 1)
- TMEM163 (transmembrane protein 163)
- TMEM170B (transmembrane protein 170B)
- TRIM44 (TRIM family member 44)
- WNT7B (Wnt family member 7B)
- WRAP73 (WD repeat containing, antisense to TP73)
- ZCCHC12 (zinc finger CCHC-type containing 12)
- ZDBF2 (zinc finger DBF-type containing 2)
- ZIC2 (Zic family zinc finger 2)
